spermatogenic failure 79
Rattus norvegicus, Rat Genome Database disease ontology annotations

A spermatogenic failure characterized by an abnormal acrosome reaction and impaired membrane potential after capacitation that has material basis in homozygous mutation in the KCNU1 gene on chromosome 8p11.23.

Identifier: DOID:0070578
Synonyms: SPGF79
Parent terms: is a autosomal recessive disease; is a spermatogenic failure
Evidence codes: ISO sequence orthology

Genes annotated directly (1):
- Kcnu1 (potassium calcium-activated channel subfamily U member 1): ISO from ClinVar; ISO from OMIM
